Organism: Homo sapiens
Source: Harmonizome dataset PFOCR Pathway Figure Associations 2024
Set type: pathway
Association: protein-pathway associations extracted from figures in published literature
Measurement: association by literature curation

Genes (17):
- MDH1 (malate dehydrogenase 1)
- MTOR (mechanistic target of rapamycin kinase)
- HK2 (hexokinase 2)
- TSC1 (TSC complex subunit 1)
- FASN (fatty acid synthase)
- FH (fumarate hydratase)
- TSC2 (TSC complex subunit 2)
- RHEB (Ras homolog, mTORC1 binding)
- HMGCR (3-hydroxy-3-methylglutaryl-CoA reductase)
- EGF (epidermal growth factor)
- PFKFB4 (6-phosphofructo-2-kinase/fructose-2,6-biphosphatase 4)
- CIT (citron rho-interacting serine/threonine kinase)
- PFKFB3 (6-phosphofructo-2-kinase/fructose-2,6-biphosphatase 3)
- IDH1 (isocitrate dehydrogenase (NADP(+)) 1)
- ME1 (malic enzyme 1)
- IDH2 (isocitrate dehydrogenase (NADP(+)) 2)
- MDH2 (malate dehydrogenase 2)

Gene list: PMC10744281__F1
Interconnection of glycolysis with other metabolic pathways (Pathway Figure Optical Character Recognition, )
Study: PMC10744281
Link: https://pfocr.wikipathways.org/figures/PMC10744281__F1.html
